Disease: Neuroocular syndrome
Species: Rattus norvegicus
Database: Rat Genome Database disease ontology annotations
Identifier: DOID:9009291
Parent terms: is a Neurodevelopmental Disorders; is a Eye Abnormalities
Child terms with annotated genes: NEUROOCULAR SYNDROME 1 (1); NEUROOCULAR SYNDROME 2, PAROXYSMAL TYPE (1)
Evidence codes: ISO sequence orthology

Genes annotated directly (1):
- Prr12 (proline rich 12): ISO from ClinVar PMID:25741868

Further genes annotated to more specific terms (1):
Dagla
